Ctf1 (cardiotrophin 1)
Mus musculus, TransmiR v3, ChIP-seq

Level 1: binding at a predicted promoter (7):
- mmu-mir-3089
- mmu-mir-101c
- mmu-mir-6970
- mmu-mir-6236
- mmu-mir-325
- mmu-mir-6971
- mmu-mir-7039

Level 2: binding at a promoter supported by high-throughput data (1):
- mmu-mir-3473e
